# extraction of mislocalized protein from mitochondrial outer membrane

Organism: Danio rerio
Source: Gene Ontology annotations
Aspect: biological process
Evidence codes: IBA biological aspect of ancestor; ISS sequence or structural similarity

The removal of a mislocalized protein from the mitochondrial outer membrane.

Genes annotated directly (2):
- atad1a (ATPase family AAA domain containing 1a): involved in, ISS; IBA
- atad1b (ATPase family AAA domain containing 1b): involved in, ISS; IBA

Identifier: GO:0140570
Synonyms: extraction of mislocalized protein from outer mitochondrion membrane
Parent terms: is a extraction of mislocalized protein from membrane
